T cell differentiation
Homo sapiens, Gene Ontology annotations

The process in which a precursor cell type acquires characteristics of a more mature T-cell. A T cell is a type of lymphocyte whose definin characteristic is the expression of a T cell receptor complex.

Identifier: GO:0030217
Synonyms: T lymphocyte differentiation; T-cell differentiation; T-lymphocyte differentiation
Parent terms: is a lymphocyte differentiation; is a T cell activation
Child terms with annotated genes: T cell differentiation involved in immune response (46); T cell lineage commitment (21); somatic diversification of T cell receptor genes (1); pro-T cell differentiation (1); T cell differentiation in thymus (36); extrathymic T cell differentiation (2); gamma-delta T cell differentiation (5); T cell selection (48); cytotoxic T cell differentiation (1); regulatory T cell differentiation (9); alpha-beta T cell differentiation (71); exhausted T cell differentiation (9)
Aspect: biological process
Evidence codes: IBA biological aspect of ancestor; IDA direct assay; IEA electronic annotation; IMP mutant phenotype; ISS sequence or structural similarity; NAS non-traceable author statement; TAS traceable author statement

Genes annotated directly (14):
- CD4 (CD4 molecule): involved in, IDA PMID:1533274
- LCK (LCK proto-oncogene, Src family tyrosine kinase): involved in, IMP PMID:1579166; IBA
- JAG2 (jagged canonical Notch ligand 2): involved in, IDA PMID:10383933
- GATA3 (GATA binding protein 3): acts upstream of or within, IDA PMID:2017177
- RHOH (ras homolog family member H): involved in, NAS PMID:11809807; IEA
- PIK3R1 (phosphoinositide-3-kinase regulatory subunit 1): involved in, NAS PMID:17371229
- PIK3R3 (phosphoinositide-3-kinase regulatory subunit 3): involved in, NAS PMID:17371229
- IL2 (interleukin 2): involved in, TAS PMID:8476561
- PIK3R2 (phosphoinositide-3-kinase regulatory subunit 2): involved in, NAS PMID:17371229
- CHD7 (chromodomain helicase DNA binding protein 7): involved in, IMP PMID:17684005
- NHEJ1 (non-homologous end joining factor 1): involved in, IMP PMID:16439204
- ZAP70 (zeta chain of T cell receptor associated protein kinase 70): involved in, NAS PMID:8613493
- PIK3CD (phosphatidylinositol-4,5-bisphosphate 3-kinase catalytic subunit delta): involved in, NAS PMID:17371229; TAS PMID:20940048
- PTPRC (protein tyrosine phosphatase receptor type C): involved in, ISS; ISS (occurs in small intestine; occurs in large intestine); IEA

Genes annotated directly: involved in, ISS (5):
- GPHRA (golgi pH regulator A)
- PTPN2 (protein tyrosine phosphatase non-receptor type 2)
- GPHRB (golgi pH regulator B)
- PTPN22 (protein tyrosine phosphatase non-receptor type 22)
- NFE2L2 (NFE2 like bZIP transcription factor 2)

Genes annotated directly: involved in, IEA (5):
IKZF3, KAT7, NFKBIZ, PRR7, TRAF3IP2

Genes annotated directly: involved in, ISS; IEA (8):
- LFNG (LFNG O-fucosylpeptide 3-beta-N-acetylglucosaminyltransferase)
- ZBTB35 (zinc finger and BTB domain containing 35)
- KIT (KIT proto-oncogene, receptor tyrosine kinase)
- LEP (leptin)
- LMBR1L (limb development membrane protein 1 like)
- SOX4 (SRY-box transcription factor 4)
- LEPR (leptin receptor)
- DLL4 (delta like canonical Notch ligand 4)

Complexes and other annotated entities (5):
- Phosphatidylinositol 3-kinase complex class IA, p110delta/p85alpha: involved in, NAS PMID:17371229
- Phosphatidylinositol 3-kinase complex class IA, p110delta/p55alpha: involved in, NAS PMID:17371229
- Phosphatidylinositol 3-kinase complex class IA, p110delta/p55gamma: involved in, NAS PMID:17371229
- Phosphatidylinositol 3-kinase complex class IA, p110delta/p50alpha: involved in, NAS PMID:17371229
- Phosphatidylinositol 3-kinase complex class IA, p110delta/p85beta: involved in, NAS PMID:17371229

Further genes annotated to more specific terms (105):
- ADAM17 (ADAM metallopeptidase domain 17)
- AIRE (autoimmune regulator)
- ICOSLG (inducible T cell costimulator ligand)
- RHOA (ras homolog family member A)
- IL6ST (interleukin 6 cytokine family signal transducer)
- TBK1 (TANK binding kinase 1)
- ICOS (inducible T cell costimulator)
- IL21 (interleukin 21)
- PDP2 (pyruvate dehydrogenase phosphatase catalytic subunit 2)
- CD74 (CD74 molecule)
- KLRC1 (killer cell lectin like receptor C1)
- CD3G (CD3 gamma subunit of T-cell receptor complex)
- ZBTB7B (zinc finger and BTB domain containing 7B)
- MYB (MYB proto-oncogene, transcription factor)
- PTGER4 (prostaglandin E receptor 4)
- PSMA4 (proteasome 20S subunit alpha 4)
- ZBTB46 (zinc finger and BTB domain containing 46)
- CCR7 (C-C motif chemokine receptor 7)
- PSMA3 (proteasome 20S subunit alpha 3)
- RSAD2 (radical S-adenosyl methionine domain containing 2)
- NFATC3 (nuclear factor of activated T cells 3)
- PTCRA (pre T cell antigen receptor alpha)
- PSMB1 (proteasome 20S subunit beta 1)
- PSMB3 (proteasome 20S subunit beta 3)
- IL18RAP (interleukin 18 receptor accessory protein)
- PSMA2 (proteasome 20S subunit alpha 2)
- THEMIS (thymocyte selection associated)
- IL6R (interleukin 6 receptor)
- SCART1 (scavenger receptor family member expressed on T cells 1)
- PSMA6 (proteasome 20S subunit alpha 6)
- PSMB10 (proteasome 20S subunit beta 10)
- ZFP36L1 (ZFP36 like 1 zinc finger CCCH-type)
- PSMB11 (proteasome subunit beta 11)
- BTNL8 (butyrophilin like 8)
- CD8A (CD8 subunit alpha)
- PSMA5 (proteasome 20S subunit alpha 5)
- MEN1 (menin 1)
- MR1 (major histocompatibility complex, class I-related)
- FOXP3 (forkhead box P3)
- IL6 (interleukin 6)
- FOXN1 (forkhead box N1)
- GPR183 (G protein-coupled receptor 183)
- LIG4 (DNA ligase 4)
- STAT4 (signal transducer and activator of transcription 4)
- LEF1 (lymphoid enhancer binding factor 1)
- TMEM98 (transmembrane protein 98)
- LY9 (lymphocyte antigen 9)
- PSMB2 (proteasome 20S subunit beta 2)
- CD3D (CD3 delta subunit of T-cell receptor complex)
- PRDM16 (PR/SET domain 16)
- STAT3 (signal transducer and activator of transcription 3)
- SEMA4A (semaphorin 4A)
- JAK1 (Janus kinase 1)
- HMGB1 (high mobility group box 1)
- SPI1 (Spi-1 proto-oncogene)
- BATF (basic leucine zipper ATF-like transcription factor)
- PSMA1 (proteasome 20S subunit alpha 1)
- TOX (thymocyte selection associated high mobility group box)
- SOX13 (SRY-box transcription factor 13)
- RAG2 (recombination activating 2)
- CRACR2A (calcium release activated channel regulator 2A)
- IL12B (interleukin 12B)
- ZFPM1 (zinc finger protein, FOG family member 1)
- ENTPD7 (ectonucleoside triphosphate diphosphohydrolase 7)
- PSMA7 (proteasome 20S subunit alpha 7)
- PSMB8 (proteasome 20S subunit beta 8)
- BTNL3 (butyrophilin like 3)
- CD28 (CD28 molecule)
- IL18R1 (interleukin 18 receptor 1)
- CCR6 (C-C motif chemokine receptor 6)
- ZBTB16 (zinc finger and BTB domain containing 16)
- ATP7A (ATPase copper transporting alpha)
- SLAMF6 (SLAM family member 6)
- MTOR (mechanistic target of rapamycin kinase)
- RAG1 (recombination activating 1)
- SHH (sonic hedgehog signaling molecule)
- ANXA1 (annexin A1)
- IL10 (interleukin 10)
- RABL3 (RAB, member of RAS oncogene family like 3)
- KMT2A (lysine methyltransferase 2A)
- GLI3 (GLI family zinc finger 3)
- TCF7 (transcription factor 7)
- IL18 (interleukin 18)
- ZFP36L2 (ZFP36 like 2 zinc finger CCCH-type)
- RIPK3 (receptor interacting serine/threonine kinase 3)
- CTSL (cathepsin L)
- ITK (IL2 inducible T cell kinase)
- IRF4 (interferon regulatory factor 4)
- SOCS3 (suppressor of cytokine signaling 3)
- FOXP1 (forkhead box P1)
- PSMB9 (proteasome 20S subunit beta 9)
- ASCL2 (achaete-scute family bHLH transcription factor 2)
- CD1D (CD1d molecule)
- PSMB4 (proteasome 20S subunit beta 4)
- USP44 (ubiquitin specific peptidase 44)
- EOMES (eomesodermin)
- FADD (Fas associated via death domain)
- CD3E (CD3 epsilon subunit of T-cell receptor complex)
- RORC (RAR related orphan receptor C)
- TGFB1 (transforming growth factor beta 1)
- SPN (sialophorin)
- TBX21 (T-box transcription factor 21)
- ATF2 (activating transcription factor 2)
- RORA (RAR related orphan receptor A)
- TNFSF8 (TNF superfamily member 8)
